Organism: Bos taurus
Source: Gene Ontology annotations
Aspect: biological process
Evidence codes: IBA biological aspect of ancestor; IDA direct assay

Genes annotated directly (5):
- CSN1S1 (casein alpha s1): involved in, IDA (happens during lactation; occurs in mammary gland) PMID:3585228; IBA
- CSN1S2 (casein alpha-S2): involved in, IDA (happens during lactation; occurs in mammary gland) PMID:3585228
- CSN2 (casein beta): involved in, IDA (occurs in mammary gland; happens during lactation) PMID:3585228
- CSN3 (casein kappa): involved in, IDA (happens during lactation; occurs in mammary gland) PMID:3585228
- LALBA (lactalbumin alpha): involved in, IDA (happens during lactation; occurs in mammary gland) PMID:3585228

GO term: response to dehydroepiandrosterone
Any process that results in a change in state or activity of a cell or an organism (in terms of movement, secretion, enzyme production, gene expression, etc.) as a result of a dehydroepiandrosterone stimulus.
Identifier: GO:1903494
Parent terms: is a response to lipid; is a response to alcohol; is a response to ketone
